# ACE2 PPI from the NCBI Gene database

Organism: Homo sapiens
Source: Enrichr library COVID-19 Related Gene Sets 2021
Set type: gene sets from coronavirus studies: infection signatures, host interactors and screen hits
Resource: https://maayanlab.cloud/covid19/

Genes (9):
- AAMP (angio associated migratory cell protein)
- ACE2 (angiotensin converting enzyme 2)
- AGT (angiotensinogen)
- CALM1 (calmodulin 1)
- CAT (catalase)
- GHRL (ghrelin and obestatin prepropeptide)
- HRAS (HRas proto-oncogene, GTPase)
- ISYNA1 (inositol-3-phosphate synthase 1)
- NTS (neurotensin)
